# trichodontoosseous syndrome

Organism: Caenorhabditis elegans
Source: Alliance of Genome Resources disease annotations
Evidence codes: IEA electronic annotation

A syndrome characterized by curly kinky hair at birth, enamel hypoplasia, taurodontism, thickening of cortical bones and variable expression of craniofacial morphology that has material basis in heterozygous mutation in the DLX3 gene on chromosome 17q21.33.

Associated genes (1):
- ceh-43 (Homeobox domain-containing protein;Homeobox protein ceh-43): implicated via orthology, IEA based on DLX3 (Hsa)

Identifier: DOID:0111565
Synonyms: TDO; TDO syndrome; tricho-dento-osseous syndrome
Parent terms: is a autosomal dominant disease; is a syndrome; is a hair disease; is a dental enamel hypoplasia; is a Craniofacial Abnormalities
